# SARS Perturbation; 291 Up Genes from GEN3VA Mouse Lung; Accession: GSE19137 Platform: GPL1261 Entry 5

Organism: Mus musculus
Source: Enrichr library COVID-19 Related Gene Sets 2021
Set type: gene sets from coronavirus studies: infection signatures, host interactors and screen hits
Resource: https://maayanlab.cloud/covid19/

Genes (274):
Acaa1a, Actb, Actg1, Ager, Akr1a1, Ammecr1l, Anapc5, Ano6, Anxa11, Anxa2, Aplnr, Arf1, Arhgdia, Arhgdib, Arhgef12, Arpc2, Atp2b1, B2m, Basp1, Bgn, Blmh, Bms1, Bpifb1, Brd2, Btg1,
Ca2, Ccnd1, Ccnl1, Ccnl2, Cd74, Cdh1, Cdipt, CDK11A, Cfl1, Chchd2, Chmp4b, Chst1, Clic4, Clu, Cnn2, Cntd1, Col4a4, Coro1a, Cox17, Cox5a, Cox6a1, Cox7a2l, Cryab, Csnk1a1, Ctdsp2,
Cyp2s1, Dazap2, Dctn2, Ddx17, Ddx39b, Ddx5, Dgkz, Dhx30, Dpysl2, Dsp, Dusp1, Dync1li2, Edc4, Eef1a1, Eef1g, Eef2, Efnb1, Egfl7, Egr1, Ehd4, Eif3f, Eif3g, Eif4e3, Eif4h, Eif5a,
Emc10, Emp2, Entrep1, Epas1, Ets1, Fap, Fau, Fkbp1a, Fmo1, Fos, Fscn1, Fth1, FTL, Gdi2, Gdpd3, Gimap4, Gimap8, Glrx5, Gltp, Gnai2, Gpi1, Gpx1, Grina, Grn, Gsn,
Gstp1, Guk1, Gyg1, Hcfc1r1, Helz2, HLA-DQA1, HLA-DRB5, Hnrnpk, Hnrnpul1, Hopx, Hpcal1, Hps4, Hsp90ab1, Ier3, Ifitm3, Irf1, Irf8, Jund, Kdelr1, Kdr, Kif26a, Kif26b, Klf2, Klhdc3, Krt4,
Krt80, Lamtor1, Laptm5, Lasp1, Limd2, Lsp1, Ltbp3, Ly6e, Map1lc3a, Mapk11, Mapk3, Marcksl1, Mcl1, Megf8, Mettl14, Mfge8, Mknk2, Mrpl28, Msn, Psap, Myh6, Myh9, Myl12a, Myo18a, Mzb1,
Ndufb7, Ndufs7, Ndufv3, Nfkbia, Nsmf, Nucks1, Nudt16l1, Nxf1, Oaz1, Id3, Pabpc1, Pabpn1, Pcbp2, Pde5a, Pebp1, Pgd, Pigq, Pitpnm1, Pkp4, Plac8, Pltp, Plvap, Ppp1ca, Ppp2r1a, Prmt2,
Prpf19, Prpsap1, Prx, Psmb10, Qdpr, Rab3gap1, Rac1, Ramp2, Rapgef3, Rassf5, Rbms1, Reep5, Rftn1, Rgl2, Rnps1, Rp9, Rpl13, Rpl14, Rpl18, Rpl18a, Rpl27a, Rpl28, Rpl37a, Rpl38, Rpl4,
Rpl6, Rpl7a, Rpl8, Rpl9, Rplp0, Rplp2, Rpn1, Rps11, Rps12, Rps15, Rps2, Rps20, Rps21, Rps28, Rps29, RPS4Y1, Rps8, Rps9, Rpsa, S100a16, Set, Sh3bgrl3, Shisa5, Slc25a3, Slc44a2,
Smad4, Smarcd2, Smim22, Snrk, Snrpb, Snx17, Snx3, Sox18, Sparc, Sptbn1, Stk4, Stmn1, Stub1, Supt5, Syngr2, Tex261, Tgfbi, Thra, Tmbim6, Tmem160, Tmem259, Tox2, Tpm3, Trim25, Trmt112,
Trub2, Tspan13, Ttyh3, Tuba1a, Tuba1b, Tubb4a, Txnip, U2af2, Ubc, Unc45b, Upf3a, Ushbp1, Vcp, Vim, Wasf2, Ybx1, Ybx3, Ythdc1, Ywhab, Ywhaz, Zbtb16, Zcrb1, Zfp36l1, Zmynd11

Study: GSE19137
